Organism: Homo sapiens
Source: ChEA3 tissue library, hematopoietic
Content: genes co-expressed with the factor in samples of this tissue

Co-expressed genes (300):
EQTN, NEUROG2, GHRH, ADORA2B, CHAD, RPL39P6, VN2R17P, PTS, FBXL17, SEMA4A, CLNK, KRT18P16, RP11-615J4.4, GLI1, COX18, RP11-336N8.1, POC1B-GALNT4, MCUR1, PIP4K2A, SEZ6L, KATNBL1, CTD-2021K4.1, RP11-734C14.2, ACY3, SNRPD2P1,
RNF6, WWOX, C2orf92, SLC41A2, NUS1, MAK, CYP4F32P, SCAI, CCR6, PRR4, CYP4F25P, WASHC5, ZNF426, RP11-286N22.8, MOBP, GOLGA6L9, ACVR2A, IDH3A, APEX2, CD180, RORC, ZP2, DENND4A, SLC29A4, MAS1,
METTL1, NOP2, MYH7B, FGD5P1, ZNF674, EXOC3L4, SERTAD3, TTYH1, RBM22P2, ZNF500, PRKCE, ABCB5, NUDT11, DACT3, ZNF835, PDE4C, DRAXIN, SCN3B, RIMS2, PCDHB1, SCRG1, DDX25, SNAPIN, CNR2, AC024162.2,
MDS2, USHBP1, SSTR2, AS3MT, CCNB3P1, RIPPLY3, CHST6, RP11-317B7.2, ZNF526, AC008132.13, MARVELD3, FUT2, MARK3, GGT6, CHMP3, LIPG, SH2D3A, KCNJ5, AC110926.4, CIART, RSPH10B, ELAPOR2, HMGB1P39, TYRO3, RSPH10B2,
ZFR2, CATSPERG, SIN3A, TSPAN10, RP11-748L13.7, LCTL, ADAMTS4, ASGR1, TNNT2, SLC28A2, RERG, TLCD2, KLC3, AC073065.3, HAMP, ST8SIA1, SLC39A14, CA5A, OSR1, KCTD19, PLCD3, ABC7-42404400C24.1, TFAP4, C9orf85, NOTCH4,
CFAP74, RGS9, HRH4, MAP3K1, OR51E2, CCDC40, IGSF11, ZFP14, SYT17, CTRC, FBXO27, ZNF382, MIR9-1HG, SLC1A6, HAP1, SNRPGP1, HES2, MOGAT3, MPLKIP, PLA2G4D, PRSS27, DPF1, PHLDB1, ZNF843, SLC52A1,
ZNF969P, STRA6, SOX4, LRRD1, ATP6V0D2, CTB-159G17.3, IYD, KIR3DX1, CSPG4P12, CTD-2651B20.5, HCAR1, GREB1, B3GALNT1P1, ACOXL, SYNPO2L, PDLIM3, EYA3, ZNF77, ZNF264, MTA3, ITIH5, ESYT3, AL353898.1, CYP4F11, AKR1B15,
PRR27, AC073657.1, ZNF519, PLPP2, TRIM73, KAZN, NR1I3, WNT9B, ZNF793, CTC-543D15.1, AC131263.1, DNAJC25, PRKN, PRR19, LRRC36, GABRA6, TUBD1, RNF207, IQCE, GHR, MRPS17P1, CYP3A43, RP11-617J18.1, TIPE3, GTF2IRD1,
AMD1P4, AC105402.2, CDH17, SLC19A4P, MAST1, NPFFR1, RP1-223H12.5, LUZP2, FER1L4, ETFBKMT, CATSPERB, NUGGC, COL27A1, TOX4, SHISAL2A, HMGN2P46, PEAK3, SVOP, PKD1L2, SLC7A14, CA6, QPCTL, VSTM2A, ADGRA3, ZBTB8B,
PHYHD1, C2orf81, CFAP221, CCDC27, LRRC37A5P, EML1, LGSN, USE1, CPT1C, Z97634.3, RP11-466F5.6, GLB1L3, HERC2P8, CACNG8, SLC16A10, ADGRF1, AC004824.1, AC004824.2, TMEM218, KCNK3, AL354828.2, RP11-307A17.2, KIRREL3, MYO15A, RP11-123C21.2,
ARHGEF4, DSG3, ANKRD62, ZNF774, RP5-961K14.2, PROSER3, DENND2A, HERC2P5, ASZ1, ADGRG2, RP11-1017G21.3, ARPIN, SYT16, MSRB2, YWHAQP5, RP11-490H24.5, COLEC12, HTR1D, A1BG, FITM2, F2RL3, GTF2IRD2, SKIC8, FARP1, OPA3,
ASB18, SLC1A2, FBXO40, LGI1, ANKS4B, ATP1B4, TLR10, GFOD2, HOATZ, RP11-762H8.2, NPHP3, SPATA17, ZNF713, PRSS40A, HSD17B2, PGBD5, SAMD5, MACROD2, KLHL27, FAM221B, JAM2, CHRD, TCF23, KRT15, RP11-680E19.1

Transcription factor: ZNF584 (zinc finger protein 584)
